Organism: Homo sapiens
Source: miEAA, GO Annotations indirect mature

microRNAs (206):
hsa-miR-7114-5p, hsa-miR-34c-5p, hsa-miR-3672, hsa-miR-579-3p, hsa-miR-324-5p, hsa-miR-3145-5p, hsa-miR-20b-3p, hsa-miR-4695-5p, hsa-miR-6825-5p, hsa-miR-4700-5p, hsa-miR-4257, hsa-miR-4716-3p, hsa-miR-508-5p, hsa-miR-3136-3p, hsa-miR-214-5p, hsa-miR-6832-3p, hsa-miR-373-5p, hsa-miR-548a-3p, hsa-miR-765, hsa-miR-372-5p, hsa-miR-664b-3p, hsa-miR-7977, hsa-miR-4662a-3p, hsa-miR-6514-3p, hsa-miR-6742-3p,
hsa-miR-939-5p, hsa-miR-6849-3p, hsa-miR-3127-3p, hsa-miR-4453, hsa-miR-8081, hsa-miR-6783-5p, hsa-miR-6805-5p, hsa-miR-5194, hsa-miR-3190-5p, hsa-miR-1304-5p, hsa-miR-4477a, hsa-miR-195-3p, hsa-miR-6734-5p, hsa-miR-4428, hsa-miR-6516-5p, hsa-miR-486-3p, hsa-miR-3175, hsa-miR-4271, hsa-miR-4267, hsa-miR-6732-3p, hsa-miR-149-3p, hsa-miR-6840-3p, hsa-miR-6771-5p, hsa-miR-4278, hsa-miR-7160-5p,
hsa-miR-4722-5p, hsa-miR-625-5p, hsa-miR-455-3p, hsa-miR-6732-5p, hsa-miR-655-5p, hsa-miR-627-5p, hsa-miR-6511a-5p, hsa-miR-4282, hsa-miR-4641, hsa-miR-122-3p, hsa-miR-134-3p, hsa-miR-8089, hsa-miR-939-3p, hsa-miR-652-3p, hsa-miR-6499-3p, hsa-miR-449a, hsa-miR-377-5p, hsa-miR-6780b-5p, hsa-miR-323b-3p, hsa-miR-4302, hsa-miR-6736-3p, hsa-miR-4778-5p, hsa-miR-6893-5p, hsa-miR-7107-5p, hsa-miR-34a-5p,
hsa-miR-149-5p, hsa-miR-335-3p, hsa-miR-4296, hsa-miR-4265, hsa-miR-921, hsa-miR-3689d, hsa-miR-3614-5p, hsa-miR-4768-3p, hsa-miR-6766-3p, hsa-miR-7106-5p, hsa-miR-8055, hsa-miR-2467-3p, hsa-let-7a-5p, hsa-miR-6808-5p, hsa-miR-16-2-3p, hsa-let-7c-3p, hsa-miR-124-3p, hsa-miR-924, hsa-miR-106b-3p, hsa-miR-34b-3p, hsa-miR-5006-5p, hsa-miR-6500-3p, hsa-miR-3972, hsa-miR-615-3p, hsa-miR-4421,
hsa-miR-6512-3p, hsa-miR-548f-3p, hsa-miR-186-5p, hsa-miR-629-3p, hsa-miR-508-3p, hsa-miR-636, hsa-miR-7155-3p, hsa-miR-6756-3p, hsa-miR-6852-5p, hsa-miR-4322, hsa-miR-6867-3p, hsa-miR-548ar-3p, hsa-miR-4725-3p, hsa-miR-4747-5p, hsa-miR-6086, hsa-miR-6785-5p, hsa-miR-6883-5p, hsa-miR-1343-5p, hsa-miR-522-3p, hsa-miR-4763-5p, hsa-miR-3613-3p, hsa-miR-6738-5p, hsa-miR-6880-5p, hsa-miR-548c-3p, hsa-miR-125b-5p,
hsa-miR-485-5p, hsa-miR-3929, hsa-miR-1234-3p, hsa-miR-1910-3p, hsa-miR-5196-5p, hsa-miR-5699-3p, hsa-miR-548az-3p, hsa-miR-4755-3p, hsa-miR-4445-5p, hsa-miR-7-5p, hsa-miR-7847-3p, hsa-miR-4726-3p, hsa-miR-1914-3p, hsa-miR-548e-3p, hsa-miR-6720-5p, hsa-miR-2861, hsa-miR-371a-5p, hsa-miR-4782-3p, hsa-miR-6811-3p, hsa-miR-940, hsa-miR-218-5p, hsa-miR-1271-3p, hsa-miR-449b-5p, hsa-miR-483-5p, hsa-miR-6735-3p,
hsa-miR-4538, hsa-miR-1827, hsa-miR-4649-3p, hsa-miR-3177-5p, hsa-miR-219a-5p, hsa-miR-101-3p, hsa-miR-4667-5p, hsa-miR-224-3p, hsa-miR-6864-3p, hsa-miR-665, hsa-miR-550b-3p, hsa-miR-4533, hsa-miR-5696, hsa-miR-203a-5p, hsa-miR-650, hsa-miR-5192, hsa-miR-548g-3p, hsa-miR-6746-5p, hsa-miR-423-3p, hsa-miR-6794-5p, hsa-miR-4713-5p, hsa-miR-937-5p, hsa-miR-129-5p, hsa-miR-7854-3p, hsa-miR-1227-3p,
hsa-miR-5093, hsa-miR-6134, hsa-miR-580-5p, hsa-miR-6851-5p, hsa-miR-92a-3p, hsa-miR-550a-5p, hsa-miR-1202, hsa-miR-3612, hsa-miR-6763-5p, hsa-miR-371b-5p, hsa-miR-550b-2-5p, hsa-miR-582-5p, hsa-miR-423-5p, hsa-miR-3926, hsa-miR-4728-5p, hsa-miR-3174, hsa-miR-6884-5p, hsa-miR-550a-3-5p, hsa-miR-766-5p, hsa-miR-1343-3p, hsa-miR-5186, hsa-miR-3184-5p, hsa-miR-193b-3p, hsa-miR-1292-3p, hsa-miR-4537,
hsa-miR-6783-3p, hsa-miR-548s, hsa-miR-766-3p, hsa-miR-3150a-3p, hsa-miR-4478, hsa-miR-616-5p

microRNA set: L-serine catabolic process (GO:0006565)
